GO term: immune response
Species: Xenopus tropicalis
Database: Gene Ontology annotations
Description: Any immune system process that functions in the calibrated response of an organism to a potential internal or invasive threat.
Identifier: GO:0006955
Parent terms: is a immune system process; is a response to stimulus
Child terms with annotated genes: adaptive immune response (30); organ or tissue specific immune response (7); cell activation involved in immune response (12); inflammatory response to antigenic stimulus (1); humoral immune response (61); type 2 immune response (1); innate immune response (234)
Aspect: biological process
Evidence codes: IBA biological aspect of ancestor; IEA electronic annotation; ISS sequence or structural similarity

Genes annotated directly (1):
- tnfaip1 (TNF alpha induced protein 1): acts upstream of or within, ISS

Genes annotated directly: acts upstream of or within, IEA (97):
- c3 (complement C3)
- c6 (complement C6, gene 1)
- c6.2 (complement C6, gene 2)
- c7 (complement C7)
- c8a (complement C8 alpha chain)
- c8b (complement C8 beta chain)
- c9 (complement C9)
- ccl14 (C-C motif chemokine ligand 14)
- ccl19 (C-C motif chemokine 19)
- ccl20 (C-C motif chemokine ligand 20)
- ccl20.2 (C-C motif chemokine 20 gene 2)
- ccl20a (C-C motif chemokine 20)
- ccl25 (C-C motif chemokine ligand 25)
- ccl27 (C-C motif chemokine ligand 27)
- ccl28 (C-C motif chemokine ligand 28)
- ccl4 (C-C motif chemokine ligand 4)
- ccl5 (chemokine (C-C motif) ligand 5)
- cd28 (CD28 molecule)
- cd40lg (CD40 ligand (TNF superfamily, member 5, hyper-IgM syndrome))
- cd74 (CD74 molecule)
- colec12 (collectin subfamily member 12)
- csf3 (colony stimulating factor 3)
- cst7 (cystatin F)
- ctla4 (cytotoxic T-lymphocyte associated protein 4)
- cxcl10 (C-X-C motif chemokine ligand 10)
- cxcl11 (C-X-C motif chemokine ligand 11)
- cxcl12 (C-X-C motif chemokine ligand 12)
- cxcl13 (C-X-C motif chemokine ligand 13)
- cxcl14 (chemokine (C-X-C motif) ligand 14)
- cxcl16 (C-X-C motif chemokine ligand 16)
- cxcl2 (C-X-C motif chemokine ligand 2)
- cxcl8a (C-X-C motif chemokine ligand 8a gene 1)
- cxcl8a.2 (C-X-C motif chemokine ligand 8a gene 2)
- cxcl8b (C-X-C motif chemokine ligand 8b gene 1)
- cxcl8b.2 (C-X-C motif chemokine ligand 8b gene 2)
- cxcl9 (C-X-C motif chemokine ligand 9)
- endou (endonuclease, poly(U) specific)
- enpp1 (ectonucleotide pyrophosphatase/phosphodiesterase 1)
- enpp2 (ectonucleotide pyrophosphatase/phosphodiesterase 2)
- fas (Fas cell surface death receptor)
- faslg (Fas ligand)
- ifn4 (type I intron-contaning interferon 4)
- ifng (interferon gamma)
- il15 (interleukin 15)
- il18 (interleukin 18 gene 1)
- il21 (interleukin 21)
- il6 (interleukin 6)
- irak1bp1 (interleukin 1 receptor associated kinase 1 binding protein 1)
- lif (LIF, interleukin 6 family cytokine)
- LOC100485358 (toll-like receptor 2)
- LOC100485927 (toll-like receptor 2 type-2)
- LOC100490971 (C-C motif chemokine 21-like)
- LOC100491460 (growth-regulated alpha protein)
- LOC100493779 (C-C motif chemokine 4)
- LOC100496716 (interleukin-18)
- LOC100497914 (complement C3)
- LOC101733569 (eotaxin-like)
- LOC105946710 (C-C motif chemokine 4 homolog)
- LOC116406767 (uncharacterized LOC116406767)
- LOC116407923 (interferon alpha-4-like)
- LOC116407924 (interferon alpha-3-like)
- LOC116407943 (uncharacterized LOC116407943)
- LOC116408033 (interferon omega-1-like)
- LOC116409784 (uncharacterized LOC116409784)
- ltb (lymphotoxin beta)
- ltbr (lymphotoxin beta receptor)
- lyst (lysosomal trafficking regulator)
- mhc2-daa (major histocompatibility complex, class II, DA alpha)
- mhc2-dab (major histocompatibility complex, class II, DA beta)
- mhc2-dcb (major histocompatibility complex, class II, DC beta)
- mhc2-dma (major histocompatibility complex, class II, DM alpha)
- mhc2-dmb (major histocompatibility complex, class II, DM beta)
- nfil3 (nuclear factor, interleukin 3 regulated)
- prf1 (perforin 1)
- prg4 (proteoglycan 4)
- ptx3 (pentraxin 3)
- ripk2 (receptor interacting serine/threonine kinase 2)
- stat2 (signal transducer and activator of transcription 2)
- tlr1 (toll-like receptor 1)
- tlr14.2 (toll-like receptor14 isotype 2)
- tlr14.3 (toll-like receptor14 isotype 3)
- tlr2 (toll like receptor 2)
- tlr5 (toll like receptor 5)
- tlr6 (toll like receptor 6)
- tnfrsf14 (TNF receptor superfamily member 14)
- tnfsf10 (TNF superfamily member 10)
- tnfsf10l (tumor necrosis factor (ligand) superfamily, member 10 like)
- tnfsf11 (TNF superfamily member 11)
- tnfsf13b (TNF superfamily member 13b)
- tnfsf14 (TNF superfamily member 14)
- tnfsf15 (TNF superfamily member 15)
- tnfsf8 (tumor necrosis factor ligand superfamily member 8)
- vtn (vitronectin)
- was (WASP actin nucleation promoting factor)
- XB22061511 (uncharacterized XB22061511)
- XB5889249 (provisional ortholog of toll like receptor 1)
- xcl1 (X-C motif chemokibe ligand)

Genes annotated directly: acts upstream of or within, IEA | involved in, IBA (11):
il10, ccr10, tnfsf13, tnf, ccr7, eda, ccr2, lta, LOC105946938, tnfsf12, il1b

Genes annotated directly: involved in, IBA (125):
mhc1-uba13.2, LOC100487362, LOC100486501, rxfp4, ncib, LOC116406853, LOC116406851, cd58, cd2.4, LOC100490728, agtr1, ccr9, LOC100494618, mhc1-uba13.3, LOC101731191, mhc1-uba13.5, LOC100488315, LOC100490649, cxcr3, mhc1-uba5, LOC116408198, slamf8, LOC100494460, LOC100496508, LOC108648296,
hhla2, fcgr1, LOC100490686, bdkrb2, LOC100495225, LOC105948225, mhc1-uba7.5, LOC100494772, LOC116406859, LOC116406749, LOC116406481, mhc1-uba1.2, hmcn1, mhc1-uba16.3, mhc1-uda, LOC101731928, il20, LOC100490516, LOC100494132, pglyrp2, LOC100497454, LOC100493237, LOC108644486, LOC101732346, LOC101732815,
cd86, LOC100488970, LOC100493956, LOC100489320, LOC100498477, mhc1-uca, LOC100496639, cxcr5, LOC100495868, ankrd22, pglyrp1, LOC101731813, fcrlb, pdcd1lg2, LOC116406858, ackr4, LOC100490989, marchf1, cxcr2, LOC116412330, LOC100495229, LOC116409657, LOC101734172, fcrl4, mhc1-uba13.4,
mhc1-uba7.2, LOC116406710, mhc1-uea, LOC101733812, LOC100496024, ccr8, LOC116406581, LOC101732060, mhc1-uba7.4, map3k7, fcrl3, LOC100491005, mr1l, agtr2, LOC116408201, pecam1, LOC100491716, LOC108648292, cd80, LOC100488866, pglyrp1l, LOC105945518, LOC100490896, LOC100497613, cd2.3,
marchf8, LOC116406848, LOC100492862, ccr3, LOC100496873, LOC101734387, cxcr4, aplnr, LOC100494293, mhc1-uba7.3, LOC100488631, XB5960289, mhc1a, LOC100487889, LOC100496351, obscn, mhc1-uba13, LOC116406732, LOC105948226, LOC108648274, LOC108648322, gpr25, ccr6, LOC101732413, LOC100490553

Further genes annotated to more specific terms (268):
adam15, aire, alpk1, ankhd1, ankrd17, batf, bcl10, bpi, bpi.4, bpi5, bpil, btk, c1r, c1s, c2, c4a, c8g, card8, cd19, cd7, cfb, csf2rb, cybc1, dapk1, dhx15,
dhx58, dysf, ecsit, eomes, fcer1g, fcn1, fcn2, fcn2l, fcn3.2, gpr183.2, h2bc11, h2bc12, h2bc21, ifih1, ifit1b, ifit5, ifit5 (provisional), ifnl3, ifnl3.4, il2rb, irak1, irak4, itk, kars1, LOC100124781,
LOC100135349, LOC100145779, LOC100485004, LOC100485312, LOC100485381, LOC100485429, LOC100485478, LOC100486481, LOC100486694, LOC100486775, LOC100486954, LOC100487072, LOC100487106, LOC100487218, LOC100487577, LOC100488000, LOC100488610, LOC100488861, LOC100489068, LOC100489117, LOC100489379, LOC100489487, LOC100489639, LOC100489697, LOC100489864,
LOC100490328, LOC100490339, LOC100490513, LOC100491243, LOC100491764, LOC100491906, LOC100491920, LOC100491979, LOC100492519, LOC100492973, LOC100492977, LOC100493140, LOC100493150, LOC100493300, LOC100493468, LOC100493748, LOC100493962, LOC100494464, LOC100494585, LOC100494780, LOC100495443, LOC100495637, LOC100495722, LOC100495751, LOC100495885,
LOC100495931, LOC100496194, LOC100496318, LOC100496379, LOC100496532, LOC100496627, LOC100497570, LOC100497727, LOC100497860, LOC100498172, LOC100498553, LOC101730243, LOC101730305, LOC101730417, LOC101730950, LOC101731067, LOC101731211, LOC101731350, LOC101731636, LOC101732105, LOC101732196, LOC101732446, LOC101732506, LOC101732705, LOC101733070,
LOC101733194, LOC101733339, LOC101733452, LOC101733516, LOC101733644, LOC101734035, LOC101734074, LOC101734149, LOC101734678, LOC101734683, LOC101735168, LOC105945150, LOC105945218, LOC105945257, LOC105945624, LOC105945814, LOC105946032, LOC105947074, LOC105947078, LOC105947414, LOC105947509, LOC105947556, LOC108644458, LOC108644487, LOC108644814,
LOC108644876, LOC108645149, LOC108645161, LOC108647843, LOC116406427, LOC116406488, LOC116406577, LOC116406862, LOC116407504, LOC116407558, LOC116407559, LOC116407562, LOC116407591, LOC116407621, LOC116407931, LOC116408230, LOC116408231, LOC116408234, LOC116408235, LOC116408236, LOC116408237, LOC116408238, LOC116408241, LOC116408242, LOC116408243,
LOC116408245, LOC116408247, LOC116408362, LOC116408364, LOC116408365, LOC116408935, LOC116408941, LOC116410826, LOC116410827, LOC116411489, LOC116411635, LOC116411653, LOC116412205, LOC448367, LOC594984, malt1, masp1, masp2, MGC107780, MGC107908, MGC108470, MGC147490, MGC79670, mid1l2, morc3,
msh2, myd88, npff, otulin, pld3, ppp1r14b, pycard, rab44, rag1, rarres2, rel, rela, relb, rigi, rnf168, sanbr, sbno2, shfl, stat1, stat4, sting1, syk, tcim, tec, tfeb,
tifa, tlr3, tmeff1, tnfrsf21, traf3, traf3ip2, traf6, trim13, trim14, trim21, trim25, trim27, trim39l, trim39l.3, trim47, trim50, trim54, trim55, trim59, trim62, trim63, trim65, trim69, trim69.2, trim72,
trim8, XB5729271, XB5729975, XB5734592, XB5759442, XB5762393, XB5765006, XB5772270, XB5783657, XB5796700, XB5836359, XB5836481, XB5960628, XB5961859, XB5998702, xnf7, zbp1, zdhhc1
